Organism: Dictyostelium discoideum
Source: Gene Ontology annotations
Aspect: biological process
Evidence codes: ISS sequence or structural similarity

Genes annotated directly (1):
- acmsd (aminocarboxymuconate-semialdehyde decarboxylase): involved in, ISS

GO term: negative regulation of quinolinate biosynthetic process
Any process that stops, prevents or reduces the frequency, rate or extent of quinolinate biosynthetic process.
Identifier: GO:1904985
Synonyms: down regulation of quinolinate anabolism; down regulation of quinolinate biosynthesis; down regulation of quinolinate biosynthetic process; down regulation of quinolinate formation; down regulation of quinolinate synthesis; down-regulation of quinolinate anabolism
Parent terms: is a negative regulation of biosynthetic process; is a negative regulation of small molecule metabolic process; is a regulation of quinolinate biosynthetic process
Regulates: negatively regulates quinolinate biosynthetic process
